Set: PMC10019710-pone.0281637.s005.xlsx-RA Down MF-Genes
Species: Homo sapiens
Database: Enrichr library Rummagene signatures
Study: PMC10019710
Set type: gene sets mined from supplementary tables of open-access papers
Resource: https://rummagene.com/

Labelled down (28):
FOXJ3, POLR3C, ACO1, TSR1, NDUFS8, TELO2, KCNA3, IL3RA, CTNNBIP1, SCARB1, BCAT2, EIF4B, VEGFB, EIF4EBP3, ARL2BP, USP13, DNAJB1, ANAPC5, ALDOC, RBM4, MAPK3, TGFBRAP1, SLC10A3, DNAJB2, LAG3,
MAPRE1, POLG2, MAN2B2
